Organism: Candida albicans SC5314
Source: Gene Ontology annotations
Aspect: molecular function
Evidence codes: IBA biological aspect of ancestor; IEA electronic annotation; IGI genetic interaction; IMP mutant phenotype; ISO sequence orthology; ISS sequence or structural similarity

Genes annotated directly (9):
- CDC4 (SCF ubiquitin ligase complex subunit): enables, IEA
- TBF1 (Tbf1p): enables, IMP PMID:20231876
- SLA2 (Sla2p): enables, IGI with SGD:S000005187 PMID:11158313; ISS PMID:10514569
- SLA1 (cytoskeletal protein-binding protein): enables, IEA
- PEX13 (peroxin): enables, ISO PMID:16978390
- PEX5 (Pex5p): enables, ISO PMID:16978390; IBA
- BEM1 (phosphatidylinositol-3-phosphate-binding protein): enables, IEA; IBA
- PEX14 (Pex14p): enables, ISO PMID:16978390
- CAALFM_C101130WA (ubiquitin-binding SDF ubiquitin ligase complex subunit): enables, IEA

Genes annotated directly: enables, IBA (38):
- CAALFM_C103330CA (uncharacterized protein)
- PEP3 (tethering complex subunit)
- CAALFM_C404280CA (uncharacterized protein)
- TIM44 (protein translocase subunit)
- RIM8 (Rim8p)
- CAALFM_C603520CA (uncharacterized protein)
- KOG1 (ubiquitin-binding TORC1 subunit)
- PIN3 (Pin3p)
- ROD1 (Rod1p)
- NBP2 (Nbp2p)
- ORC4 (origin recognition complex subunit 4)
- CTA3 (Cta3p)
- CAALFM_C702630WA (uncharacterized protein)
- CAALFM_C602020CA (uncharacterized protein)
- END3 (End3p)
- VPS11 (tethering complex subunit)
- CAALFM_C103400WA (uncharacterized protein)
- CAALFM_C106320WA (uncharacterized protein)
- CAALFM_C702670WA (uncharacterized protein)
- RAD52 (recombinase)
- ATG18
- CAALFM_C110420CA (uncharacterized protein)
- CAALFM_C502450WA (glucose-induced degradation complex subunit)
- FUS1 (Fus1p)
- ELC1 (elongin C)
- CAALFM_C602720CA (uncharacterized protein)
- PAN1 (Pan1p)
- CAALFM_C402670WA (beclin 1)
- ERG28 (Erg28p)
- ARC15 (Arc15p)
- CAALFM_C603180CA (uncharacterized protein)
- RAD59 (Rad59p)
- ECM21 (Ecm21p)
- EPL1 (Epl1p)
- CAALFM_C405350WA (uncharacterized protein)
- CAALFM_C404750WA (glucose-induced degradation complex subunit)
- PEX3 (Pex3p)
- CAALFM_CR09230CA (uncharacterized protein)

Further genes annotated to more specific terms (83):
AMN1, APL4, APM1, APM4, BDF1, BLM3, BZZ1, CAALFM_C100320WA, CAALFM_C100660CA, CAALFM_C102510WA, CAALFM_C107590CA, CAALFM_C111250WA, CAALFM_C112430WA, CAALFM_C112660WA, CAALFM_C113690CA, CAALFM_C200320WA, CAALFM_C200490WA, CAALFM_C208380CA, CAALFM_C210790CA, CAALFM_C304540CA, CAALFM_C307110WA, CAALFM_C401470WA, CAALFM_C402400CA, CAALFM_C402700WA, CAALFM_C402920WA,
CAALFM_C405340WA, CAALFM_C405620CA, CAALFM_C407080CA, CAALFM_C501300CA, CAALFM_C503140CA, CAALFM_C504150CA, CAALFM_C600240CA, CAALFM_C600430CA, CAALFM_C600560WA, CAALFM_C602680WA, CAALFM_C604100WA, CAALFM_C701740CA, CAALFM_CR01130WA, CAALFM_CR01350CA, CAALFM_CR02680WA, CAALFM_CR05310WA, CAALFM_CR07220CA, CDC23, CDC27, CGA1, CSM1, CST5, DDC1, EDC3, GRR1,
HHT2, HHT21, HOF1, HTA1, KIS1, KIS2, MAM33, MZT1, NUF2, PEP12, PWP1, RAD7, RHO1, SEC20, SEC22, SEC34, SEC9, SPA2, SPO72, SSO2, STE4, SYN8, TEM1, TLG2, TUP1,
UFE1, VAC8, VAM3, VPS35, VPS41, VPS8, VTI1, YKT6

GO term: protein-macromolecule adaptor activity
An adaptor activity that brings together two or more macromolecules in contact, permitting those molecules to function in a coordinated way. The adaptor can bring together two proteins, or a protein and another macromolecule such as a lipid or a nucleic acid.
Identifier: GO:0030674
Synonyms: protein binding, bridging
Parent terms: is a molecular adaptor activity
Child terms with annotated genes: soluble NSF attachment protein activity (1); SNAP receptor activity (18); cytoskeletal adaptor activity (7); signaling adaptor activity (12); protein-membrane adaptor activity (14); cargo adaptor activity (11); chromatin-protein adaptor activity (10); kinetochore adaptor activity (3); protein-RNA adaptor activity (2); molecular condensate scaffold activity (1); enzyme-substrate adaptor activity (9); autophagy cargo adaptor activity (1); microtubule site clamp (1)
